THAP8 (THAP domain containing 8)
Homo sapiens, ChEA3 tissue library, osteoblast

Content: genes co-expressed with the factor in samples of this tissue

Co-expressed genes (300):
USF2, AKT1S1, DPP7, CTSA, PGAP6, RAB7A, COMP, FTH1P10, HDAC11, BRI3, CSTB, TMEM134, MAN2B1, NUCB1, YIPF3, FTH1P23, GNPTG, PAQR7, SH3BGR, TAMALIN, SIL1, RTL5, FTH1P11, TOLLIP, HLX,
VEGFB, GLMP, CBX4, GRINA, TPP1, SLC16A13, SNX3, TMED3, SBSN, MAX, TMEM179B, ADIPOR1, MAN2B2, ABHD14B, FTLP3, FTL, DNASE2, TMEM147, GRN, LRPAP1, TMEM150A, LDOC1, COLGALT1, PHLDA3, C16orf46,
FTH1P15, TCEAL9, NUPR1, FTH1P3, MCOLN1, SDF4, CLIP3, SLC66A1LP, DNAJB2, NPAS2, AC098614.2, CHPF, BCRP1, CHID1, CTSB, HOXA11, RNASEK, ZNF23, NPC2, CD99, FAM238A, SVIL, GBA1, SLC35B2, RP11-408P14.1,
PIK3R2, RFNG, NCK2, ZBTB7B, TBX19, HOXC10, GALNS, ZBTB7A, GAA, GSTK1, SRPX, FTH1P2, HOXD8, RPL23AP7, SEPHS2, DNAJC30, SMARCAL1, HOXA10, SLC66A2, RILPL1, LTBR, KCNS1, DNASE1L1, SUSD2, RENBP,
OGFOD3, FLVCR2, FTH1P21, ABCC3, FO538757.1, NFE2L3P1, TBC1D17, B4GALT7, SCAMP4, LRFN3, RPS10-NUDT3, SPNS1, SLC35H1, SCAMP2, AGPAT1, AK2P2, RUSF1, TG, TSPAN4, DNAJC4, BEX4, TMEM255B, DNASE1, TSC22D4, SGK1,
GAS6, WBP2, MMP24OS, PSKH1, HOXD9, PTX3, INF2, PRR29, HOXC8, HOXD4, OS9, PLD3, GPNMB, GLB1, SLC9A1, HRH1, MGST1, HRK, ATF6B, FAM86HP, P3H4, MIR1915HG, TMUB1, PRELID3A, ATP6V0C,
KIAA2013, AC004951.5, CTD-2021A8.3, AC005943.2, RAB4B, RNF187, AC016582.2, RFX1, PNMA8B, ABLIM2, TPRG1L, PPARG, FN3K, WASH2P, NAGLU, ERGIC1, ZNF890P, TPT1P5, CTB-50E14.5, TMEM63B, CERCAM, SLC38A10, RCN1P2, MME, PODNL1,
TEX264, BBS5, UBXN6, CH507-396I9.7, WASH3P, RABAC1, SLC25A6, CDIPT, RASL10B, TIMM8AP1, B3GAT3, AP2A1, UPF3AP3, MARK4, ZNF513, HAGHL, HOXC6, SLC75A1, C15orf61, FRG1BP, TPCN1, TRIM56, PLXND1, GDF15, MYPOP,
CEMP1, AP000347.4, CENPBD2P, RIPK3, HOXA7, YIPF2, ZNF497, TMEM120A, TFE3, ANKRD20A17P, STXBP1, HM13, AF111168.1, NR2F1, GPX3, RP11-291L22.9, CALB2, FTH1, PAG1, HMGCL, SSU72, SRPX2, PPP1R12C, FOXD4, CHMP2A,
ZDHHC8, NECTIN4, AC026248.1, ANG, IGF2BP2, HOXC4, HEXA, NUDT18, CTDSP1, LHX9, KIF3C, BANK1, MST1P2, MORN4, SPON2, TOP1MT, SOX12, ANKRD30BP1, MTND2P28, FTH1P8, SGIP1, CSF1, UPP1, FAM86FP, MAFIP,
BCL2L2-PABPN1, DPAGT1, CRELD1, OBSCN-AS1, SYT12, CERS2, TOM1, U2AF1L4, WNT11, GM2A, SIRT6, STEAP1, CTSK, FTH1P4, PAMR1, AC024937.4, KCP, TMEM79, EHHADH, CROCCP1, HOXA1, AJM1, COPS7A, FASTK, DNAJC1,
PTPRN2, IGSF8, TPM3P8, JOSD2, CDC37, RAB3IL1, VKORC1, RPEP6, AC025335.1, C19orf38, TGFBR2, CST3, CRTAP, GGT5, ZBTB45, MGAT4B, UAP1L1, CD40, LONP1, SAMD4B, LMAN2, CYP4F35P, ATP6V1F, GOLGA2, CCN3
